protein tyrosine/serine/threonine phosphatase activity
Macaca mulatta, Gene Ontology annotations

Catalysis of the reactions: protein serine + H2O = protein serine + phosphate; protein threonine phosphate + H2O = protein threonine + phosphate; and protein tyrosine phosphate + H2O = protein tyrosine + phosphate.

Identifier: GO:0008138
Parent terms: is a phosphoprotein phosphatase activity
Child terms with annotated genes: JUN kinase phosphatase activity (1); MAP kinase tyrosine/serine/threonine phosphatase activity (13)
Aspect: molecular function
Evidence codes: IBA biological aspect of ancestor; IEA electronic annotation

Genes annotated directly (2):
- DUSP13B (dual specificity phosphatase 13B): enables, IEA; IBA
- DUSP29 (dual specificity phosphatase 29): enables, IEA; IBA

Genes annotated directly: enables, IEA (73):
PTPN4, DUSP7, PTPRH, PTPRA, PTPRZ1, DUSP22, DUSP6, PTPN12, DUSP18, PTPDC1, PTPRB, DUSP5, PTPRQ, DUSP11, PTPN13, PTPN5, PTPRS, DUSP2, PTPN9, DUSP21, DUSP19, PTPRM, PTPRR, DUSP28, DUSP3,
DUSP16, EPM2A, DUSP8, PTPN20, PTP4A2, PTPN21, PTPRO, MTMR3, CDC14C, PTPN14, DUSP15, DUSP14, CDKN3, ATF6, PTPN11, DUSP12, PTPRG, DUSP10, DUSP1, PTPRU, PTPN7, DUSP4, PTPRC, CDC14B, PTPN6,
RNGTT, SSH1, PTPRN, PTPRF, PTPRN2, CDC14A, PTPN1, PTPN2, SSH2, PTP4A1, PTPN18, PTP4A3, PTPRK, DUSP9, PTPN23, PTPRT, PTPMT1, PTPN22, PTPRE, PTPN3, PTPRD, SSH3, PTPRJ

Genes annotated directly: enables, IBA; IEA (4):
- A0A5F8AGB5
- DUSP23 (dual specificity phosphatase 23)
- DUSP26 (dual specificity phosphatase 26)
- STYXL2 (serine/threonine/tyrosine interacting like 2)
